Organism: Mus musculus
Source: MSigDB 2026.2.Mm, GO biological process

Members (11):
- Fscn1 (fascin actin-bundling protein 1)
- Hnf4a (hepatic nuclear factor 4, alpha)
- Rapgef6 (Rap guanine nucleotide exchange factor (GEF) 6)
- Stk26 (serine/threonine kinase 26)
- Podxl (podocalyxin-like)
- Rap1gap (Rap1 GTPase-activating protein)
- Tnik (TRAF2 and NCK interacting kinase)
- Rap2a (RAS related protein 2a)
- Atp8b1 (ATPase, class I, type 8B, member 1)
- Prl2c2 (prolactin family 2, subfamily c, member 2)
- Rapgef2 (Rap guanine nucleotide exchange factor (GEF) 2)

Gene set: GOBP_REGULATION_OF_MICROVILLUS_ASSEMBLY
regulation of microvillus assembly
Exact source: GO:0032534
